Gene set: mmu-miR-411
Species: Mus musculus
Database: Enrichr library TargetScan microRNA 2017
Set type: predicted targets of a microRNA
Resource: http://www.targetscan.org/

Genes (1240):
Chtop, Armc8, Olfml2a, Gdpd1, AW554918, C18ORF54, Lin7c, Ndor1, Snx31, Galr1, Tmbim1, Pygb, Igsf9b, Mex3c, Smco3, Fam174a, C18ORF25, Dock5, Elfn1, Oxtr, Atg3, Eid3, Acsl4, Pdzd7, ST20-MTHFS,
HLA-DQA1, Wdr26, Spast, Dach1, Ublcp1, ZNF648, Xxylt1, Prdm5, Gpihbp1, Ranbp2, Vma21, C11ORF95, Fam168b, Sars2, Tacc1, Scrn1, Lpgat1, Icos, Zc2hc1a, Wipf2, Rbm39, Itih5, Enah, Anapc7, Xrra1,
Ildr2, Ptpn3, Itga11, Dot1l, Hnrnpul1, Creg2, Nit2, Chic1, Slc34a2, Leprotl1, Amd1, Ing5, Cwf19l2, Hycc1, Gdap2, Tmem106b, Kpna4, Cd200, Gria1, Meiob, Pakap, Tex2, Cnksr2, Fzd6, Adamts4,
Hsd11b2, Aif1l, Ebi3, Pdhx, Rnf38, Ecscr, Nat8l, Skap2, Fbrsl1, Scml2, Cul3, Slc6a4, Atad2b, Hbs1l, Tpsb2, Nol3, Pitpna, Cadm2, Acad9, Wnk3, Snx16, Il36rn, Ptpn9, Fbxw2, Uaca,
Syt4, Tlcd2, Kctd10, Ncam1, Cit, Tgfbr2, Kti12, Cbln3, Nr5a1, Megf9, Rps6ka3, Tnpo1, Slit1, Kdm6a, Arrdc4, Fam120c, Ganc, Frem1, Rit1, Pknox1, Kif24, C1ORF21, St8sia1, Ripk1, Runx2,
Chrm2, KIAA1324, Rsu1, Rap2a, Rbms1, Klhl28, Atxn1l, Shq1, Phka2, C1galt1, Mpeg1, Zdhhc3, Camkk2, Prnd, Cept1, Aifm3, Ice2, Zbtb43, Zbtb26, Pcdh7, Nemf, Gpr137c, Krt74, ZNF862, Cdk6,
Plxdc1, Cdkl2, Tomm20, Col1a1, Manea, Grin2a, Cd38, Atg16l2, Ocrl, Gpbp1l1, Cdk19, Gspt1, Irf2bp2, Syn2, Selenot, Dusp1, Mesd, Cdc50a, Bmp6, Josd1, Elfn2, Fhip1a, Arrdc3, Ap3m1, Ptgir,
Kif5b, Rcc1l, Adcy7, Slc47a1, Tmem43, Dpp10, Pcdha8, Usp25, Nipsnap1, Zbtb6, Nrbp1, Kif21b, Rab3b, Cd84, Mgll, Taok1, Sacm1l, Gata4, Ccng2, Rab9b, Atpaf1, Mcfd2, Ferry3, Pdzrn4, Zfand5,
Angpt1, Abhd10, Rnf141, Zfp36, Wdfy3, Chst11, Pcdh9, Tnrc6b, Scaf11, Pex3, Tbl1x, Lyrm9, Rictor, Cxcl12, Hagh, Snrpd1, Cngb1, Ms4a2, Rapgef5, St18, Tpsab1, Fbxl5, Ids, Dhcr24, Vgll3, Phlpp2,
Rffl, Cisd2, Foxe1, Dstyk, Flnb, Arhgap23, Slc5a7, Qki, Ap1ar, Lca5, Gjb2, Taok3, Cers3, Ttc33, Reep1, Fryl, Cyyr1, Ttc14, C16ORF52, Scpep1, Zfyve28, Atp4b, MCF2L2, Sh3d19, ZNF576,
Mkln1, Slc12a2, C15ORF56, Syk, Stau2, Trim55, Enc1, Fignl2, Polr2m, Entpd3, Map1b, Kbtbd12, Lrrc7, Ccdc88a, Mocs1, Stau1, Rassf3, Rab10, Polr1f, Plcxd3, Cpne3, Pum1, Fut4, Stx17, Slc1a2,
Slc38a2, Otud7b, Kitl, Atl1, Zxda, Slc30a9, Fzd4, Marchf3, Wipf3, Pcdha3, Trim25, Jkamp, Fcmr, Klf11, Sort1, Wnt2, Cadps2, Prpf40a, Kdsr, Rell1, Srr, Nxf1, Myzap, Tatdn2, Yes1,
Rhoq, Ifi44l, Hycc2, Rpgrip1l, Mbnl2, Ino80d, Arfip1, C21ORF62, Mthfs, Ggcx, Shisa7, Gna13, Med21, Kcnd2, Prelid2, Pcbp3, Pcdha12, Disp3, Mr1, Cdip1, Agtr1a, Snrk, Rai14, Eif5a2, Mbnl1,
Zdhhc21, Gins4, Agbl4, Smc6, St6galnac3, Vsig1, Cebpg, B4galnt1, Edem1, Clic6, Col19a1, Siral2, U2surp, Serinc5, Rap1gds1, Rab21, Pet117, Ubl4a, Awat2, Mall, Trim32, Lef1, Limch1, Klk15, Rab3gap2,
Iqub, Foxo1, Mef2c, Tbc1d30, Gatad2a, Ccdc85c, Asb14, KIF4A, Zfp24, Pou4f1, Col4a4, Ppm1b, Zbtb2, Evi5, Prpsap2, Klf16, Cript, Mre11a, Zfp512b, Rnf11, Samd5, KRT37, Camk2d, Ube2w, Mcts1,
Cyria, Pabpc4l, Mecp2, Slc30a8, Sdc1, Akap5, Rcc2, Trmt10b, Mtr, Ext2, Cftr, Shroom2, Peg10, Npr3, Htr1f, Cpd, Dcun1d1, Nfia, Lpcat3, Nkain2, Rd3, ZBED8, Fas, Map2k1, Colgalt1,
Jag1, Pcgf3, Mbl2, Tc2n, Sik3, Tasor, Gtf2a2, ZNF469, Parvg, Phc3, Stum, Map1a, Runx1t1, Sele, Tmem35a, Dusp16, Rnf43, Shprh, Capstert, Dnajc9, Mnx1, Kat6a, Col16a1, Nptxr, Wdr33,
Pcdha7, Jmjd6, Trpv3, Prr15, Phf6, Ralgapa2, Efr3b, Dennd1b, Slc18a3, IL26, Ppp3ca, Zfp654, Pxmp4, Zfp91, Dsp, Mcam, Slc8a3, Cldn16, Elovl2, Ago1, Zhx3, Klhl17, Rrp15, Nufip2, Cox7a2l,
Fnip1, Crtc3, Lrrc31, ZNF839, Zbtb34, Ube2v1, Rbfa, St6gal1, Lamp3, SCD5, Hdlbp, Slc25a53, Cherp, Prkcb, Ubash3b, Elac1, Fam117b, Gp1ba, Grm3, Acadsb, Camsap2, Dtx3, Pdxk, Ppp1r12b, Dok3,
Zfp202, Sp1, Lmod3, Cplx4, Disc1, Pfn1, Dsc1, Sim1, KIAA0040, CNTNAP3B, Mtfr1, Il1rn, Ano5, Qsox1, Grk3, Samtor, Arih1, Fars2, Sack1h, Numa1, Klhl4, Pde12, Acat1, Map3k1, Pura,
Hdac8, Hipk2, Dmd, Cemip, Celf5, Gbgt1, Pdzd11, Rapgef1, Cimap2, Fzd3, Hhipl2, Iba57, Ola1, Arfgap3, Atp2b3, Qtrt2, Rap2b, Hr, Pgf, Ptgfr, Sos1, Eif4g2, Atp11c, Crebzf, Pfkfb2, Ankib1,
Capn13, Myo6, Pcdhac1, Csnk1g1, Acp1, Snx5, Arid1b, Gyg1, Parp8, Txndc9, Trp53inp2, Fbxl20, Osbpl8, Ankrd33b, Amer1, Map7d2, Eny2, Bag1, Zbtb8b, TMEM189-UBE2V1, Ca13, Gpr26, Arpc4, Opcml, Abl2,
Ap4e1, Rbm41, TBL1Y, Kmt2a, Kansl3, Mitd1, Nr2f2, Pkp2, Mib1, Clcn4, Polr3h, Nfya, Tigit, Zfp629, Uty, S2bpcox16, Plpp6, Rnf185, Rhobtb2, Zfp74, Gk, Pcdhb6, Klhl3, Cdkn2b, Necab1,
Cep104, Tnni1, Cdh6, Prdm9, Kbtbd2, Lrrc15, Mdga1, Fan1, Ccdc83, Fhdc1, Cxcl14, Ppp2r1b, Gabbr2, Tcaf1, Lpin1, Entpd2, Sema4g, Gosr2, Morf4l2, Dtl, Tchhl1, Dnajc19, Rag1, Esyt1, Srpk3,
Epha10, Pabir1, Cyp19a1, Ppp1r16b, Rab8b, Nexmif, Ano3, Mtcl1, Nanos2, Cacnb4, Cab39, Tspyl4, Neurod2, Naa11, Pcdhac2, Acvr1c, Sorcs1, Tfec, Pdlim3, Napepld, Calml4, Cep44, Auts2, Acvr2b, Smarcc2,
USP6, Bmp8a, Lcor, Mxd4, Hgfac, Klhl30, Rapgef2, Gjb3, Lox, Psen1, Sox6, Treml2, Golim4, Gart, Cep63, Stam2, Hnrnph3, Dennd4a, Bcap29, Ssx2ip, Wdhd1, Api5, Tmed5, Ror1, Rora, Cdc25b,
Mrpl19, Chmp1a, Dhrs3, Adarb2, Atp6v1c1, Slco3a1, TPD52L3, Slc40a1, Hadh, Ribc1, Pcdha6, Yaf2, Slc15a5, Rps6ka6, Fktn, Akap6, Thap3, Map3k9, Plxna2, Sgcb, Shisa5, Tshr, Zfp711, Fst, Tmem132b,
Lmbr1, Cacnb1, Plxna4, Tef, Mid2, Nt5dc3, Nfatc2ip, Atp5mc1, Pou2f1, Tnfrsf8, Dcx, Sema5a, Otulin, Nsun4, Nanos1, Megf10, Nav3, Pdk2, Cyfip2, Zfp148, Vta1, Nln, Phf21a, Rims1, Strn,
Fasl, Fads1, Entrep2, Rhobtb1, Tmem207, Ninl, Tnrc6c, Dcaf7, CKMT1B, Bclaf3, Ptdss1, Slc7a1, Slc7a2, Sh3tc2, Tril, Vma12, Pole3, KIAA1324L, Ctxn3, Adgra2, Ddx3y, Zfand1, Selenom, Rufy3, Tshz2, Susd1,
Cpeb4, Mysm1, Timp1, LINC01588, Phip, Fpgt, Nr3c1, Sphk1, Ugp2, Aldh3a2, Scml1, Klf8, Thrb, Adprh, Pcdha2, Pi15, Vps39, Kbtbd3, Pgbd5, Tmx1, Pik3c2b, Fnip2, Zxdb, CKMT1A, Il33,
Preb, Pafah1b2, Ntrk2, Nkd1, Grem1, Syt9, Grk2, Erbb4, Nab1, Ddi1, Mfsd8, Psmb2, Rnf149, Ltn1, Nudt12, Pde4dip, Serbp1, C1ORF122, Plcg1, Opn3, Cyp4x1, Etv1, Mtmr4, Usp32, ZNF169,
Ctdp1, Adamts14, Sox11, Akt3, Dydc2, Cep20, Trps1, Kcnma1, Dcstamp, Plekhf1, Larp1b, Ago4, Jakmip3, Aak1, Tmem45b, Clcn5, Usp44, Nfe2l1, Gnaz, Crybg2, Tmtc3, Vcpkmt, Abca13, Gask1b, Bmf,
Map2k7, Zfp661, A1cf, Ncoa5, Gk5, Flrt2, Mcf2, Plekhg4, Adamts3, Mbd2, Elovl7, Stim2, Pde6b, Acly, Asxl3, Pgs1, HTN3, Or2h1, Pgr, Tnrc6a, Vav3, Dpt, Xkr4, Cse1l, Pdlim5,
Adpgk, Edrf1, Hvcn1, Syt10, C5ORF47, Trat1, Taf1b, Pfkl, Ogfod1, Prpf4b, Prkcsh, Hnf4g, Sel1l, Nedd9, Lpin2, Trim37, Casp2, Ube2q1, Gtpbp8, C1ORF94, Adgrg5, Nherf4, Oas2, Ralgds, Pcdha4,
Mphosph8, Adora2b, Cyld, Calb1, Ptchd1, Tusc3, C21ORF91, Ldb2, Slc6a15, Slco2b1, Dlgap2, Crppa, Gtf2i, Agl, Myef2, Slc2a12, Kctd16, Prr27, Ap1s3, Lnx1, Pcdha9, Gins3, Snx18, Ccbe1, Hsd17b4,
Cox16, Epha4, Nr2c2, Mtx3, Itsn1, Slc27a6, Pmepa1, Fmn1, Pdcd2, Katnal1, Ube2d1, Iqsec3, Rbm15b, Lpp, Chlsn, Maob, Ldlrad4, Mcl1, Cep89, Mllt6, Trim41, Tmem41b, Syt7, Ttc21b, Cmtr1,
Mmp16, Phactr2, Sptb, Pappa, Serpinb11, Usp31, Fbxl7, Btbd7, Usf3, Ell, Tmem144, Daam2, Mccc2, Ca12, Dnaja3, Kif21a, Ppp6c, Acaa2, Vps53, Fgfr1, Fsd1l, Klc1, Afap1, Klf12, Cndp1,
Ssr1, Chl1, Lrp12, Tmprss13, Ptgs2, Znrf2, Vwa3a, Pyroxd1, Notch1, Pptc7, Rab3d, Eeig1, Pdcd6ip, C8ORF34, Clybl, Lpcat1, Fbxo48, Nos1ap, Shank2, Fbxl17, Zfp687, Sdr16c5, Nfat5, Ccser1, Cyp26a1,
Ndrg1, Ubn2, Hacd3, Ccdc88c, Prdm16, Casq1, Alkbh3, Tor1aip2, Trappc2l, Golm2, Rdh13, Kdr, Itk, Rnf26, Apob, Mtf2, Pxdc1, Tdrd6, Cdv3, Kcnk15, Srsf1, Nxph3, Ezh2, Rrm2, Ptges,
MYEOV, Itgb8, Napg, Krtcap3, Trp53inp1, Skp1, Celf2, Pigq, Aplp2, Camsap1, Hsf1, Zcchc3, Lrrc55, Ptp4a1, Gga3, Cbll1, Ptbp3, Epb41l2, Lyar, Thsd4, Sec22c, Amotl2, C3ORF52, Bach2, Sun2,
Zdhhc17, Gcnt1, Adgrl4, Mctp2, Fech, Zap70, C2ORF88, Osbp, Dlc1, Ksr2, Tecpr2, Slc46a3, Mrpl40, C10ORF105, Phtf1, Pcdha11, Shroom3, Ubr2, Krtap5-4, Pcdha5, Dgkk, Dixdc1, Kat6b, Ttpa, Pik3c2a,
Sh3bgrl2, Pcdha10, H2bc21, Sema3a, Kcns1, Sub1, Iffo2, TVP23C, Slc24a2, Spry4, Sf3b3, Ppme1, Trappc4, Dcbld2, Soat1, Hnrnpa3, Alg10, Col18a1, Pds5a, Dhx8, Map6, Pik3cg, Shpk, Gnai3, Tnfsf15,
Atp2b4, Etnppl, Mrpl15, Zfat, Slc15a4, Lhfpl6, Thsd7a, Baz1a, Sec63, Kcnab2, Zfp710, Lypd3, Set, Nsun5, Fut9, Ca5b, Mon1b, Kmt5b, Gadd45b, Casp6, Mapk1, Arl8b, Ankrd34c, Mal2, Fa2h,
Neto1, Adamts5, Ophn1, ZNF585B, Lsmem1, Sparc, Prex1, S100pbp, Ccdc121, Mrpl42, Celf1, Caln1, Slc25a13, Pax8, Smarca2, Spry3, Csn1s1, Lrrc59, Mapk8ip3, Mrps14, Sstr1, Chm, Natd1, Gjc1, Ambra1,
Crnkl1, Agr2, Fgf2, Cep76, Slc9a5, Bzw1, Tcf7, Smc1a, Ptx3, Sec22a, Zbtb44, Krtap4-1, Stxbp5l, Cachd1, Ykt6, Cdon, Spon1, Tmem263, Casc3, Slc5a9, Aga, Vsig4, Tmed10, Pax4, Cytl1,
Epas1, Cerk, Swap70, Nacc1, Nme4, Zmat3, Pla2g15, Slc8a2, Chrna5, Lrrfip1, Hdac9, AU040320, Gabrg1, Dbt, Apold1, Pld1, Zc3h12b, Cstf2t, Myrf, Slc25a15, Epm2aip1, Tgfbr1, Kpna2, Pdlim1, Hdac2,
Ube2l3, Flt1, Gabrb2, Maml3, Abcc9, Cul4b, Dip2a, Polh, Scamp1, Sult4a1, Calm1, G6pc2, Hs3st4, Tpx2, Slc48a1, Bend3, Slc17a5, Map4k4, Cnr2, Tnks2, Mgrn1, Col8a2, Ncmap, Slc1a7, Ptprs,
Mrgbp, Mpp4, Spns1, S1pr1, Ccdc148, Cyb5b, Nipal3, Enam, Klf9, Abtb3, Pgap1, Slamf7, C1qtnf7, Kank3, Pcdha1, Dio2, Brwd1, Triqk, St8sia3, Smad3, Mtmr10, Ppargc1b, Trim21, Prc1, Fgf5,
Mrpl35, Zdhhc2, Ccdc174, Marf1, Hoxb13, Dapp1, Sdhc, ZNF585A, KLLN, Fam169a, Zfp580, Phtf2, H6pd, St3gal1, Tmx2, Kifc3, Ywhag, Tnf, Twf1, Foxp1, Bnip3, Asxl1, Nsd3, Slc25a24, Ints7,
Ets1, Iqce, N4bp1, Stx12, Gca, Pla1a, Cnksr3, Snx13, Psapl1, Nedd8, Ccdc13
